Gene set: catecholamine binding
Species: Homo sapiens
Database: Harmonizome dataset GO Molecular Function Annotations 2015
Description: Interacting selectively and non-covalently with catecholamine. (Gene Ontology, GO_1901338)
Link: http://amigo.geneontology.org/amigo/term/GO:1901338
Set type: molecular function

Genes (15):
- ADRB2 (adrenoceptor beta 2)
- ADRA2C (adrenoceptor alpha 2C)
- ADRA2A (adrenoceptor alpha 2A)
- DRD1 (dopamine receptor D1)
- DRD2 (dopamine receptor D2)
- ADRB1 (adrenoceptor beta 1)
- ADRB3 (adrenoceptor beta 3)
- GPR143 (G protein-coupled receptor 143)
- DRD3 (dopamine receptor D3)
- DRD5 (dopamine receptor D5)
- ADRA2B (adrenoceptor alpha 2B)
- SLC6A3 (solute carrier family 6 member 3)
- TH (tyrosine hydroxylase)
- DRD4 (dopamine receptor D4)
- HRH2 (histamine receptor H2)
